CAND1 (Homo sapiens): relations recorded in curated interaction databases (part 1 of 2)

CAND1 interacts with AATF (IntAct/BioGRID) [PMID 21145461]; ABT1 (IntAct/BioGRID) [PMID 21145461]; ACADM (BioGRID) [PMID 26344197]; ACLY (IntAct/BioGRID) [PMID 21145461]; ACTA2 (IntAct/BioGRID) [PMID 21145461]; ACTB (IntAct/BioGRID) [PMID 21145461]; ACTBL2 (IntAct/BioGRID) [PMID 21145461]; ACTL6A (IntAct/BioGRID) [PMID 21145461]; ADAR (IntAct/BioGRID) [PMID 21145461]; ADH7 (IntAct/BioGRID) [PMID 21145461]; AGO1 (IntAct/BioGRID) [PMID 21145461]; AGO2 (IntAct/BioGRID) [PMID 21145461]; AGO3 (IntAct/BioGRID) [PMID 21145461]; AGR2 (BioGRID) [PMID 30575818]; AHCY (IntAct/BioGRID) [PMID 21145461]; AIFM1 (IntAct/BioGRID) [PMID 21145461, 35831314]; AIMP2 (BioGRID) [PMID 35546148]; AKAP8 (IntAct/BioGRID) [PMID 21145461]; AKAP8L (IntAct/BioGRID) [PMID 21145461]; AKTIP (BioGRID) [PMID 27512140]; ALDH3A2 (IntAct/BioGRID) [PMID 21145461]; ALYREF (IntAct/BioGRID) [PMID 21145461]; AMPD1 (IntAct/BioGRID) [PMID 21145461]; ANG (IntAct) [PMID 28777577]; ANKHD1 (BioGRID) [PMID 21145461].
CAND1 interacts with ANKRD55 (BioGRID) [PMID 31620119]; APEH (BioGRID) [PMID 22863883]; APLNR (BioGRID) [PMID 33961781]; AR (BioGRID) [PMID 32814769]; ARHGAP24 (BioGRID) [PMID 36168627]; ARHGAP36 (BioGRID) [PMID 32203420]; ARHGEF10L (BioGRID) [PMID 32203420]; ARID1B (IntAct/BioGRID) [PMID 21145461]; ARID5B (IntAct/BioGRID) [PMID 21145461]; ARL10 (BioGRID) [PMID 35844135]; ARNT (BioGRID) [PMID 27684187]; ASB1 (BioGRID) [PMID 24337577]; ASB2 (BioGRID) [PMID 24337577]; ASCC3 (IntAct/BioGRID) [PMID 21145461]; ASXL2 (BioGRID) [PMID 36180891]; ATF1 (BioGRID) [PMID 21145461]; ATP1A1 (IntAct) [PMID 21145461]; ATP1A2 (IntAct/BioGRID) [PMID 21145461]; ATP1A4 (BioGRID) [PMID 21145461]; ATP5F1A (IntAct/BioGRID) [PMID 21145461]; ATP5F1B (IntAct/BioGRID) [PMID 21145461]; ATXN2 (IntAct/BioGRID) [PMID 21145461]; BAG1 (BioGRID) [PMID 34428256]; BAG4 (IntAct/BioGRID) [PMID 21145461]; BAP1 (BioGRID) [PMID 35446349].
CAND1 interacts with BCLAF1 (IntAct/BioGRID) [PMID 21145461]; BIRC3 (BioGRID) [PMID 30948266]; BLM (IntAct/BioGRID) [PMID 21145461]; BMAL1 (BioGRID) [PMID 29871923]; BMPR1A (BioGRID) [PMID 27684187]; BOP1 (IntAct/BioGRID) [PMID 21145461]; BRAP (BioGRID) [PMID 35831314]; BRCA1 (BioGRID) [PMID 26831064, 34591612]; BRCC3 (IntAct/BioGRID) [PMID 19615732, 35831314]; BRD4 (BioGRID) [PMID 32416067]; BRIX1 (IntAct/BioGRID) [PMID 21145461]; BSG (IntAct/BioGRID) [PMID 21145461]; BTRC (BioGRID) [PMID 25900982]; C1QBP (IntAct/BioGRID) [PMID 21145461]; C7orf50 (IntAct/BioGRID) [PMID 21145461]; C8orf33 (IntAct/BioGRID) [PMID 21145461]; CA9 (BioGRID) [PMID 23181366, 28388044]; CACNA1C (IntAct/BioGRID) [PMID 21145461]; CALD1 (IntAct) [PMID 21145461]; CANX (IntAct/BioGRID) [PMID 21145461]; CAPRIN1 (IntAct/BioGRID) [PMID 21145461]; CARM1 (IntAct/BioGRID) [PMID 21145461]; CARS1 (BioGRID) [PMID 22863883]; CASC3 (IntAct/BioGRID) [PMID 21145461]; CCAR1 (BioGRID) [PMID 26344197].
CAND1 interacts with CCDC110 (IntAct/BioGRID) [PMID 21145461]; CCDC124 (IntAct/BioGRID) [PMID 21145461]; CCDC8 (BioGRID) [PMID 24711643]; CCNB1 (IntAct/BioGRID) [PMID 21145461]; CCNF (BioGRID) [PMID 36114006]; CCP110 (BioGRID) [PMID 22261722]; CD274 (BioGRID) [PMID 32941674, 36376293]; CD36 (IntAct/BioGRID) [PMID 21145461]; CDC5L (IntAct/BioGRID) [PMID 21145461]; CDC73 (BioGRID) [PMID 27462432]; CDK2 (BioGRID) [PMID 21319273]; CEP290 (IntAct/BioGRID) [PMID 26638075]; CEP97 (BioGRID) [PMID 22261722]; CFAP58 (BioGRID) [PMID 21145461]; CFTR (IntAct/BioGRID) [PMID 17110338, 36012204]; CHMP4B (BioGRID) [PMID 31586073]; CIRBP (IntAct/BioGRID) [PMID 21145461]; CLEC16A (BioGRID) [PMID 36538041]; CLN3 (BioGRID) [PMID 20562859]; CLTC (IntAct/BioGRID) [PMID 21145461]; CLTCL1 (IntAct/BioGRID) [PMID 21145461]; CMSS1 (IntAct/BioGRID) [PMID 21145461]; CNOT3 (HPRD) [PMID 12207886]; COIL (BioGRID) [PMID 34079125]; COL19A1 (IntAct/BioGRID) [PMID 21145461].
CAND1 interacts with COL3A1 (IntAct/BioGRID) [PMID 21145461]; COMTD1 (BioGRID) [PMID 33961781]; COP1 (BioGRID) [PMID 37689310]; COPS5 (IntAct/BioGRID) [PMID 16861300, 21145461]; CPLANE1 (IntAct/BioGRID) [PMID 21145461]; CPNE7 (IntAct/BioGRID) [PMID 21145461]; CPSF6 (IntAct/BioGRID) [PMID 21145461]; CREM (BioGRID) [PMID 35227662]; CRY2 (BioGRID) [PMID 25756610]; CSDE1 (BioGRID) [PMID 35831314]; CSNK1A1 (BioGRID) [PMID 27684187]; CTCF (IntAct/BioGRID) [PMID 21145461]; CTNNA1 (BioGRID) [PMID 35831314]; CTNNB1 (BioGRID) [PMID 27684187]; CTPS1 (IntAct/BioGRID) [PMID 21145461]; CUL1 (BIND/IntAct/DIP/BioGRID/HPRD) [PMID 12504025, 12504026, 12609982, 12684064, 12706828, 15537541 and 27 more]; CUL2 (IntAct/BioGRID/HPRD) [PMID 12504026, 12609982, 18173839, 21249194, 21778237, 22405651 and 2 more]; CUL3 (IntAct/BioGRID/HPRD) [PMID 12609982, 16449638, 21145461, 21249194, 22013077, 22405651 and 5 more]; CUL4A (IntAct/BioGRID/HPRD) [PMID 12504025, 12504026, 12609982, 15448697, 16964240, 17079684 and 11 more]; CUL4B (IntAct/DIP/BioGRID/HPRD) [PMID 12504026, 12609982, 21145461, 25435324, 26496610, 28225217 and 3 more]; CUL5 (IntAct/BioGRID) [PMID 12504025, 21145461, 21249194, 22405651, 28514442, 31253590 and 1 more]; DAZAP1 (IntAct/BioGRID) [PMID 21145461]; DBR1 (IntAct/BioGRID) [PMID 21145461]; DCUN1D1 (IntAct/BioGRID) [PMID 18826954, 21145461, 24192928, 25349211, 25411243, 26906416 and 3 more]; DCUN1D2 (BioGRID) [PMID 26906416].
CAND1 interacts with DCUN1D3 (BioGRID) [PMID 25349211, 26906416, 27542266]; DCUN1D4 (BioGRID) [PMID 26906416]; DCUN1D5 (BioGRID) [PMID 24192928, 26906416]; DDA1 (IntAct/BioGRID) [PMID 20562859]; DDB1 (BioGRID) [PMID 15448697]; DDRGK1 (BioGRID) [PMID 32807901]; DDX1 (IntAct/BioGRID) [PMID 21145461]; DDX10 (IntAct/BioGRID) [PMID 21145461]; DDX17 (IntAct/BioGRID) [PMID 21145461]; DDX18 (IntAct/BioGRID) [PMID 21145461]; DDX24 (IntAct/BioGRID) [PMID 21145461]; DDX31 (IntAct/BioGRID) [PMID 21145461]; DDX3X (IntAct/BioGRID) [PMID 21145461]; DDX4 (IntAct/BioGRID) [PMID 21145461]; DDX47 (IntAct/BioGRID) [PMID 21145461]; DDX5 (IntAct/BioGRID) [PMID 21145461]; DDX50 (IntAct/BioGRID) [PMID 21145461]; DDX52 (IntAct/BioGRID) [PMID 21145461]; DDX55 (IntAct/BioGRID) [PMID 21145461]; DDX56 (IntAct/BioGRID) [PMID 21145461]; DDX6 (IntAct/BioGRID) [PMID 21145461]; DEK (IntAct/BioGRID) [PMID 21145461]; DEPDC1B (BioGRID) [PMID 32203420]; DERL1 (BioGRID) [PMID 28137758]; DFFB (BioGRID) [PMID 21145461].
CAND1 interacts with DHX15 (IntAct/BioGRID) [PMID 21145461]; DHX30 (IntAct/BioGRID) [PMID 21145461]; DHX36 (IntAct/BioGRID) [PMID 21145461]; DHX57 (IntAct/BioGRID) [PMID 21145461]; DHX8 (IntAct/BioGRID) [PMID 21145461]; DHX9 (IntAct/BioGRID) [PMID 21145461]; DIMT1 (IntAct/BioGRID) [PMID 21145461]; DIPK1B (IntAct/BioGRID) [PMID 21145461]; DKC1 (IntAct/BioGRID) [PMID 21145461]; DLD (IntAct) [PMID 21145461]; DLGAP3 (IntAct/BioGRID) [PMID 21145461]; DNAJC10 (IntAct/BioGRID) [PMID 21145461]; DNAJC21 (IntAct/BioGRID) [PMID 21145461]; DNAJC9 (IntAct/BioGRID) [PMID 21145461]; DOCK3 (BioGRID) [PMID 32203420]; DPP4 (BioGRID) [PMID 34709727]; DRG1 (BioGRID) [PMID 26344197]; DSP (IntAct/BioGRID) [PMID 21145461]; DUSP6 (IntAct/BioGRID) [PMID 21145461]; DUX4 (IntAct/BioGRID) [PMID 26816005]; EBNA1BP2 (IntAct/BioGRID) [PMID 21145461]; ECT2 (BioGRID) [PMID 22990118]; EEF1A1 (IntAct/BioGRID) [PMID 21145461]; EEF1A2 (IntAct/BioGRID) [PMID 21145461]; EEF1B2 (IntAct/BioGRID) [PMID 21145461].
CAND1 interacts with EEF1G (IntAct/BioGRID) [PMID 21145461]; EEF2 (IntAct/BioGRID) [PMID 21145461]; EFTUD2 (BioGRID) [PMID 28515276]; EGLN3 (BioGRID) [PMID 26972000]; EIF2AK2 (IntAct/BioGRID) [PMID 21145461]; EIF2S1 (IntAct/BioGRID) [PMID 21145461]; EIF2S2 (IntAct/BioGRID) [PMID 21145461]; EIF2S3 (IntAct/BioGRID) [PMID 21145461]; EIF3D (IntAct/BioGRID) [PMID 21145461]; EIF4A1 (BioGRID) [PMID 21145461]; EIF4A3 (IntAct/BioGRID) [PMID 21145461]; EIF4EBP3 (BioGRID) [PMID 21145461]; EIF5B (IntAct/BioGRID) [PMID 21145461]; EIF6 (IntAct/BioGRID) [PMID 21145461]; ELAVL1 (IntAct/BioGRID) [PMID 21145461]; ELAVL2 (IntAct/BioGRID) [PMID 21145461]; ENO1 (IntAct/BioGRID) [PMID 21145461]; ENO2 (IntAct/BioGRID) [PMID 21145461]; EP300 (BioGRID) [PMID 30110629, 33742100]; EPHA1 (BioGRID) [PMID 33961781]; ERAL1 (IntAct/BioGRID) [PMID 21145461]; ERCC6 (BioGRID) [PMID 22032989, 26030138]; ESR1 (IntAct/BioGRID) [PMID 31527615]; ESR2 (IntAct/BioGRID) [PMID 21145461]; EWSR1 (IntAct/BioGRID) [PMID 21145461].
CAND1 interacts with EXOSC10 (IntAct/BioGRID) [PMID 21145461]; EXOSC2 (IntAct/BioGRID) [PMID 21145461]; EXOSC9 (IntAct/BioGRID) [PMID 21145461]; EZH2 (BioGRID) [PMID 27634302]; FAF2 (IntAct/BioGRID) [PMID 22119785]; FAM120A (IntAct/BioGRID) [PMID 21145461]; FAM20C (BioGRID) [PMID 32149426]; FAM98A (IntAct/BioGRID) [PMID 21145461]; FAM98B (IntAct/BioGRID) [PMID 21145461]; FAU (IntAct/BioGRID) [PMID 21145461]; FBF1 (IntAct/BioGRID) [PMID 21145461]; FBXL17 (IntAct) [PMID 30190310]; FBXL3 (BioGRID) [PMID 23453757]; FBXO25 (IntAct/BioGRID) [PMID 20473970]; FBXO7 (BioGRID) [PMID 35182481, 35831314]; FGD2 (BioGRID) [PMID 32203420]; FMR1 (IntAct) [PMID 21145461]; FN1 (IntAct/BioGRID) [PMID 19738201]; FRG1 (IntAct/BioGRID) [PMID 21145461]; FTSJ3 (IntAct/BioGRID) [PMID 21145461]; FUBP3 (IntAct/BioGRID) [PMID 21145461]; FUS (IntAct/BioGRID) [PMID 21145461]; FXR1 (IntAct/BioGRID) [PMID 21145461]; FXR2 (IntAct/BioGRID) [PMID 21145461]; G3BP1 (IntAct/BioGRID) [PMID 21145461].
CAND1 interacts with G3BP2 (IntAct/BioGRID) [PMID 21145461]; GABRA1 (BioGRID) [PMID 36030824]; GAPDH (IntAct/BioGRID) [PMID 21145461]; GAR1 (IntAct/BioGRID) [PMID 21145461]; GARS1 (BioGRID) [PMID 22863883]; GLMN (BioGRID) [PMID 35831314]; GNB2 (BioGRID) [PMID 37689310]; GNL2 (IntAct/BioGRID) [PMID 21145461]; GNL3 (IntAct/BioGRID) [PMID 21145461]; GPR182 (BioGRID) [PMID 33961781]; GRSF1 (IntAct/BioGRID) [PMID 21145461]; GRWD1 (IntAct/BioGRID) [PMID 21145461]; GSTM3 (BioGRID) [PMID 35487311]; GTPBP1 (IntAct/BioGRID) [PMID 21145461]; GTPBP10 (IntAct/BioGRID) [PMID 21145461]; GTPBP4 (IntAct/BioGRID) [PMID 21145461]; H1-0 (IntAct/BioGRID) [PMID 21145461]; H1-10 (IntAct/BioGRID) [PMID 21145461]; H1-2 (IntAct/BioGRID) [PMID 21145461]; H2AC11 (BioGRID) [PMID 21145461]; H2AC13 (BioGRID) [PMID 21145461]; H2AC14 (BioGRID) [PMID 21145461]; H2AC15 (BioGRID) [PMID 21145461]; H2AC16 (BioGRID) [PMID 21145461]; H2AC17 (BioGRID) [PMID 21145461].
CAND1 interacts with H2AC4 (BioGRID) [PMID 21145461]; H2AC8 (BioGRID) [PMID 21145461]; H2AZ2 (IntAct/BioGRID) [PMID 21145461]; H2BC13 (IntAct/BioGRID) [PMID 21145461]; H2BC21 (IntAct/BioGRID) [PMID 21145461]; H4C1 (BioGRID) [PMID 21145461]; H4C11 (BioGRID) [PMID 21145461]; H4C12 (BioGRID) [PMID 21145461]; H4C13 (BioGRID) [PMID 21145461]; H4C14 (BioGRID) [PMID 21145461]; H4C15 (BioGRID) [PMID 21145461]; H4C16 (BioGRID) [PMID 21145461]; H4C2 (BioGRID) [PMID 21145461]; H4C3 (BioGRID) [PMID 21145461]; H4C4 (BioGRID) [PMID 21145461]; H4C5 (BioGRID) [PMID 21145461]; H4C6 (BioGRID) [PMID 21145461]; H4C8 (BioGRID) [PMID 21145461]; H4C9 (BioGRID) [PMID 21145461]; HACD3 (BioGRID) [PMID 21145461]; HADHA (IntAct/BioGRID) [PMID 21145461]; HAPSTR1 (BioGRID) [PMID 35776542]; HDAC5 (BioGRID) [PMID 21081666]; HIF1A (BioGRID) [PMID 34611473]; HMGB3 (IntAct/BioGRID) [PMID 21145461].
CAND1 interacts with HMGB3P1 (BioGRID) [PMID 21145461]; HNRNPA0 (IntAct/BioGRID) [PMID 21145461]; HNRNPA1 (IntAct/BioGRID) [PMID 21145461]; HNRNPA2B1 (IntAct/BioGRID) [PMID 21145461]; HNRNPA3 (IntAct/BioGRID) [PMID 21145461]; HNRNPAB (IntAct/BioGRID) [PMID 21145461]; HNRNPC (IntAct/BioGRID) [PMID 21145461]; HNRNPCL1 (IntAct/BioGRID) [PMID 21145461]; HNRNPD (IntAct/BioGRID) [PMID 21145461]; HNRNPDL (IntAct/BioGRID) [PMID 21145461]; HNRNPF (IntAct/BioGRID) [PMID 21145461]; HNRNPH1 (IntAct/BioGRID) [PMID 21145461]; HNRNPH2 (BioGRID) [PMID 21145461]; HNRNPH3 (IntAct/BioGRID) [PMID 21145461]; HNRNPK (IntAct/BioGRID) [PMID 21145461]; HNRNPL (IntAct/BioGRID) [PMID 21145461, 28611215]; HNRNPM (IntAct/BioGRID) [PMID 21145461, 35831314]; HNRNPR (IntAct/BioGRID) [PMID 21145461]; HNRNPU (IntAct/BioGRID) [PMID 21145461]; HNRNPUL1 (IntAct/BioGRID) [PMID 21145461]; HNRNPUL2 (IntAct/BioGRID) [PMID 21145461]; HP1BP3 (IntAct/BioGRID) [PMID 21145461]; HSD17B10 (IntAct/BioGRID) [PMID 21145461]; HSF1 (BioGRID) [PMID 36339263]; HSP90AA1 (IntAct/BioGRID) [PMID 21145461].
CAND1 interacts with HSP90AA2P (IntAct) [PMID 21145461]; HSP90AB1 (IntAct/BioGRID) [PMID 21145461]; HSP90AB2P (IntAct/BioGRID) [PMID 21145461]; HSP90B1 (IntAct/BioGRID) [PMID 21145461]; HSPA13 (IntAct) [PMID 35914814]; HSPA1A (BioGRID) [PMID 21145461]; HSPA1B (BioGRID) [PMID 21145461]; HSPA1L (IntAct/BioGRID) [PMID 21145461]; HSPA4 (BioGRID) [PMID 22863883]; HSPA5 (IntAct/BioGRID) [PMID 21145461]; HSPA7 (IntAct/BioGRID) [PMID 21145461]; HSPA8 (IntAct/BioGRID) [PMID 21145461, 32687490]; HSPA9 (IntAct/BioGRID) [PMID 21145461]; HSPD1 (IntAct/BioGRID) [PMID 21145461]; HTR2C (IntAct/BioGRID) [PMID 28514442]; IBTK (BioGRID) [PMID 25882842]; IGF2BP1 (IntAct/BioGRID) [PMID 21145461]; IGF2BP2 (IntAct/BioGRID) [PMID 21145461]; IGF2BP3 (IntAct/BioGRID) [PMID 21145461]; IL13RA2 (IntAct/BioGRID) [PMID 28514442, 33961781]; ILF2 (IntAct/BioGRID) [PMID 21145461]; ILF3 (IntAct/BioGRID) [PMID 21145461]; INSIG1 (BioGRID) [PMID 32322062]; INSIG2 (BioGRID) [PMID 32322062]; IPO5 (BioGRID) [PMID 26344197].
CAND1 interacts with IPO7 (BioGRID) [PMID 22863883]; IPO9 (BioGRID) [PMID 26344197]; ISG15 (BioGRID) [PMID 33024031]; JMJD6 (BioGRID) [PMID 22863883]; JUN (IntAct) [PMID 25609649]; KARS1 (BioGRID) [PMID 22863883]; KAT6A (BioGRID) [PMID 36180891]; KHDRBS1 (IntAct/BioGRID) [PMID 21145461]; KHSRP (IntAct/BioGRID) [PMID 21145461]; KLHL12 (IntAct/BioGRID) [PMID 21145461]; KPNA1 (IntAct/BioGRID) [PMID 21145461]; KPNA2 (BioGRID) [PMID 21145461]; KPNB1 (IntAct/BioGRID) [PMID 21145461]; KRAS (BioGRID) [PMID 27684187]; KRR1 (IntAct/BioGRID) [PMID 21145461]; KRT1 (IntAct/BioGRID) [PMID 21145461]; KRT10 (IntAct/BioGRID) [PMID 21145461]; KRT13 (IntAct/BioGRID) [PMID 21145461]; KRT14 (IntAct/BioGRID) [PMID 21145461]; KRT16 (IntAct/BioGRID) [PMID 21145461]; KRT2 (IntAct/BioGRID) [PMID 21145461]; KRT5 (IntAct/BioGRID) [PMID 21145461]; KRT6B (IntAct/BioGRID) [PMID 21145461]; KRT75 (IntAct/BioGRID) [PMID 21145461]; KRT76 (IntAct/BioGRID) [PMID 21145461].
CAND1 interacts with KRT9 (IntAct/BioGRID) [PMID 21145461]; LAGE3 (IntAct/BioGRID) [PMID 21145461]; LARP1 (IntAct/BioGRID) [PMID 21145461]; LARP7 (IntAct/BioGRID) [PMID 21145461]; LAS1L (IntAct/BioGRID) [PMID 21145461]; LDHA (IntAct/BioGRID) [PMID 21145461]; LDHD (BioGRID) [PMID 21145461]; LENG8 (IntAct/BioGRID) [PMID 21145461]; LGALS3BP (IntAct/BioGRID) [PMID 21145461]; LGALS9 (BioGRID) [PMID 31995728]; LMBR1L (BioGRID) [PMID 31073040]; LNPK (BioGRID) [PMID 31511573, 35120648]; LRIG3 (IntAct/BioGRID) [PMID 21145461]; LRRC59 (IntAct/BioGRID) [PMID 21145461]; LSM12 (IntAct/BioGRID) [PMID 21145461]; LTO1 (IntAct/BioGRID) [PMID 21145461]; LUC7L2 (IntAct/BioGRID) [PMID 21145461]; LUC7L3 (IntAct/BioGRID) [PMID 21145461]; LYAR (IntAct/BioGRID) [PMID 21145461]; LZTR1 (BioGRID) [PMID 30442762]; MAP1B (BioGRID) [PMID 35777956]; MAP1LC3B (BioGRID) [PMID 33545068]; MAP2K1 (BioGRID) [PMID 27684187]; MAPT (IntAct) [PMID 35063084]; MATR3 (IntAct/BioGRID) [PMID 21145461].
CAND1 interacts with MCM2 (IntAct/BioGRID) [PMID 21145461]; MCM9 (IntAct/BioGRID) [PMID 21145461]; MEPCE (IntAct/BioGRID) [PMID 17643375, 21145461]; MFSD4A (BioGRID) [PMID 33961781]; MKI67 (IntAct/BioGRID) [PMID 21145461]; MMP2 (IntAct/BioGRID) [PMID 21145461]; MOV10 (IntAct/BioGRID) [PMID 21145461]; MRM3 (IntAct/BioGRID) [PMID 21145461]; MRPL1 (IntAct/BioGRID) [PMID 21145461]; MRPL11 (IntAct/BioGRID) [PMID 21145461]; MRPL12 (IntAct/BioGRID) [PMID 21145461]; MRPL15 (BioGRID) [PMID 21145461]; MRPL19 (IntAct/BioGRID) [PMID 21145461]; MRPL3 (IntAct/BioGRID) [PMID 21145461]; MRPL39 (IntAct/BioGRID) [PMID 21145461]; MRPL4 (IntAct/BioGRID) [PMID 21145461]; MRPL41 (IntAct/BioGRID) [PMID 21145461]; MRPL43 (IntAct/BioGRID) [PMID 21145461]; MRPL49 (IntAct/BioGRID) [PMID 21145461]; MRPL9 (IntAct/BioGRID) [PMID 21145461]; MRPS15 (IntAct/BioGRID) [PMID 21145461]; MRPS16 (IntAct/BioGRID) [PMID 21145461]; MRPS18B (IntAct/BioGRID) [PMID 21145461]; MRPS2 (IntAct/BioGRID) [PMID 21145461]; MRPS21 (IntAct/BioGRID) [PMID 21145461].
CAND1 interacts with MRPS22 (IntAct/BioGRID) [PMID 21145461]; MRPS23 (IntAct/BioGRID) [PMID 21145461]; MRPS25 (IntAct/BioGRID) [PMID 21145461]; MRPS26 (IntAct/BioGRID) [PMID 21145461]; MRPS27 (IntAct/BioGRID) [PMID 21145461]; MRPS28 (IntAct/BioGRID) [PMID 21145461]; MRPS34 (IntAct/BioGRID) [PMID 21145461]; MRPS35 (BioGRID) [PMID 21145461]; MRPS5 (IntAct/BioGRID) [PMID 21145461]; MRPS7 (IntAct/BioGRID) [PMID 21145461]; MRPS9 (IntAct/BioGRID) [PMID 21145461]; MRTO4 (IntAct/BioGRID) [PMID 21145461]; MS4A4A (IntAct/BioGRID) [PMID 30833792]; MSN (BioGRID) [PMID 35831314]; MTCH2 (BioGRID) [PMID 27684187]; MTERF3 (IntAct/BioGRID) [PMID 21145461]; MTNR1A (IntAct/BioGRID) [PMID 26514267]; MTREX (BioGRID) [PMID 21145461]; MYBBP1A (IntAct/BioGRID) [PMID 21145461]; MYC (BioGRID) [PMID 29467282]; MYO10 (IntAct/BioGRID) [PMID 21145461]; MYO1E (BioGRID) [PMID 26344197]; NAA40 (BioGRID) [PMID 33916271]; NAP1L1 (IntAct/BioGRID) [PMID 21145461]; NAP1L4 (IntAct/BioGRID) [PMID 21145461].
CAND1 interacts with NAT10 (IntAct/BioGRID) [PMID 21145461]; NCBP1 (IntAct/BioGRID) [PMID 21145461]; NCBP2 (IntAct/BioGRID) [PMID 21145461]; NCL (IntAct/BioGRID) [PMID 21145461]; NEDD8 (IntAct) [PMID 21145461]; NGEF (BioGRID) [PMID 32203420]; NHP2 (IntAct/BioGRID) [PMID 21145461]; NIFK (IntAct/BioGRID) [PMID 21145461]; NKRF (IntAct/BioGRID) [PMID 21145461]; NONO (IntAct/BioGRID) [PMID 21145461]; NOP16 (IntAct/BioGRID) [PMID 21145461]; NOP2 (IntAct/BioGRID) [PMID 21145461]; NOP53 (BioGRID) [PMID 21145461]; NOP56 (IntAct/BioGRID) [PMID 21145461]; NOP58 (IntAct/BioGRID) [PMID 21145461]; NOTCH1 (IntAct/BioGRID) [PMID 23022380]; NPM1 (IntAct/BioGRID) [PMID 21145461]; NR2C2 (BioGRID) [PMID 30463901]; NR3C2 (IntAct/BioGRID) [PMID 21145461]; NSUN2 (IntAct/BioGRID) [PMID 21145461]; NTRK1 (BioGRID) [PMID 25921289]; NUDT1 (IntAct/BioGRID) [PMID 21145461]; NUDT16L1 (IntAct/BioGRID) [PMID 21145461]; NUDT21 (IntAct/BioGRID) [PMID 21145461]; NUP62 (IntAct/DIP) [PMID 25435324].